Aebp2 (AE binding protein 2)
Mus musculus, TFLink, small-scale evidence

Targets (2):
- Jarid2 (jumonji and AT-rich interaction domain containing 2): chromatin immunoprecipitation assay, inferred by curator [GTRD, TRRUST]; PMID 25451679, 29087512, 27924024
- Snai2 (snail family zinc finger 2): inferred by curator [TRRUST]; PMID 25451679, 29087512
